Organism: Caenorhabditis elegans
Source: WormEnrichr library Coexpression Predicted GO Biological Process 2018
Set type: genes predicted for the term from their co-expression with genes already linked to it

Genes (181):
rpl-23A.1 serp-1.1 unc-96 bicd-1 F35H10.10 jph-1 acn-1 rpl-31 sup-12 twk-11 egl-19 frm-3 romo-1 vab-19 tni-3 tln-1 ras-1 kin-29 nhl-1 ccb-1 hlh-30 nep-2 osm-7 tfg-1 tnt-3
vab-9 gsa-1 mlc-1 fkh-9 F11E6.8 egl-30 pat-4 rei-2 ipp-5 aldo-1 ram-2 mbl-1 rfip-1 emb-9 F43B10.1 sel-7 ric-3 hlb-1 dlk-1 feh-1 svh-5 mec-5 slo-1 F26A10.2 kin-20
exc-7 C18B2.5 srf-3 F40A3.3 unc-82 F44A2.5 nekl-3 hda-4 blmp-1 sdhd-1 alp-1 tpa-1 exc-5 deb-1 mca-2 col-76 tsp-14 twk-8 C38H2.2 col-48 acy-3 let-805 mpk-2 unc-15 rpl-11.2
unc-27 vha-5 grh-1 egl-13 unc-52 lin-1 rig-6 dyc-1 cpna-1 tax-6 asd-2 T06A4.3 haf-4 his-71 glf-1 vha-12 rpl-36 acr-8 let-2 mans-2 uig-1 ddp-1 gid-2 egl-15 C14H10.3
fut-8 sqt-3 ajm-1 myo-3 tni-4 lon-8 cysl-1 sdha-1 pfn-2 bre-1 nab-1 kin-2 dpy-18 pat-12 unc-53 rpl-26 nkb-3 eat-17 nhx-8 ptb-1 eff-1 snf-11 agmo-1 rpl-34 tni-1
kin-36 tag-343 plpr-1 pat-2 rrc-1 trak-1 sma-5 got-1.2 set-30 tnt-2 tnt-4 shn-1 unc-43 unc-36 zipt-13 col-34 mup-2 ftt-2 dpy-31 rhgf-2 saeg-1 cyn-3 act-1 bus-4 eef-1A.2
madf-5 nhr-3 mev-1 cdk-14 Y59C2A.1 zfh-2 ptr-4 dpy-3 sem-4 act-5 zip-3 sid-2 atgp-1 twk-31 asb-2 F36H9.5 vha-20 egl-44 bus-8 ndua-7 mboa-1 lgc-34 soc-2 gpb-1 lin-42
mlc-2 atf-4 ceh-18 mig-6 qua-1 che-10

Set: regulation of protein polymerization (GO:0032271)
